dipeptidyl-peptidase activity
Macaca mulatta, Gene Ontology annotations

Catalysis of the hydrolysis of N-terminal dipeptides from a polypeptide chain.

Identifier: GO:0008239
Parent terms: is a exopeptidase activity
Aspect: molecular function
Evidence codes: IBA biological aspect of ancestor; IEA electronic annotation

Genes annotated directly (5):
- DPP9 (dipeptidyl peptidase 9): enables, IEA; IBA
- FAP (fibroblast activation protein alpha): enables, IBA; IEA
- DPP8 (dipeptidyl peptidase 8): enables, IEA; IBA
- DPP4 (dipeptidyl peptidase 4): enables, IEA; IBA
- DPP3 (dipeptidyl peptidase 3): enables, IBA; IEA

Genes annotated directly: enables, IEA (4):
- PREP (prolyl endopeptidase)
- CTSC (cathepsin C)
- APEH (acylaminoacyl-peptide hydrolase)
- DPP7 (dipeptidyl peptidase 7)
